Set: Dysesthesia
Species: Homo sapiens
Database: Enrichr library DisGeNET
Set type: genes associated with a disease
Resource: https://www.disgenet.org

Genes (16):
- SCN8A (sodium voltage-gated channel alpha subunit 8)
- NLRP3 (NLR family pyrin domain containing 3)
- ZPLD1 (zona pellucida like domain containing 1)
- ARID1B (AT-rich interaction domain 1B)
- PRRT2 (proline rich transmembrane protein 2)
- FMR1 (fragile X messenger ribonucleoprotein 1)
- DKK1 (dickkopf Wnt signaling pathway inhibitor 1)
- SPTLC2 (serine palmitoyltransferase long chain base subunit 2)
- KCNQ3 (potassium voltage-gated channel subfamily Q member 3)
- INS (insulin)
- SCN2A (sodium voltage-gated channel alpha subunit 2)
- KCNQ2 (potassium voltage-gated channel subfamily Q member 2)
- METTL4 (methyltransferase 4, N6-adenosine)
- PRNP (prion protein (Kanno blood group))
- PMP22 (peripheral myelin protein 22)
- NLRC4 (NLR family CARD domain containing 4)
